PMC7806814-41598 2020 80145 MOESM3 ESM.xlsx-CombinedResults TreatbySexMainE-Supplementary Table S2 Genes With Significant FDR 0 05 Sex By LPS Treatment IRF6
Homo sapiens, Enrichr library Rummagene transcription factors

Study: PMC7806814
Set type: gene sets mined from supplementary tables of open-access papers
Resource: https://rummagene.com/

Genes (1068):
ABAT, ABCB1, ABCC3, ABHD12, ABHD15, ABI2, ABLIM1, ACADSB, ACO1, ACP2, ACP5, ACSM3, ACSS1, ACSS2, ACTB, ACVRL1, ADA, ADAMTSL4, ADAP2, ADAR, ADD3, ADM, ADNP, ADPGK, ADPRS,
AGO1, AGPAT3, AIFM2, AIM2, AIMP2, AK4, AK4P3, AK8, AKR1A1, AKR1B1, ALAD, ALDH2, ALDH6A1, ALPK1, AMIGO1, ANKH, ANKMY2, ANKRD22, ANKRD28, ANKRD6, ANXA2, ANXA2P2, ANXA4, ANXA9, AP2S1,
APBA2, APOL1, APOL2, APOL3, APOL4, APOL6, APPL2, APTX, ARAP3, ARB2A, ARF3, ARHGAP22, ARHGDIB, ARHGEF10L, ARHGEF11, ASB1, ASB8, ASPH, ASPHD2, ATF3, ATF5, ATF6, ATG14, ATG3, ATOX1,
ATP10D, ATP1B3, ATP8B2, AUTS2, B2M, B4GALT5, BAK1, BAMBI, BATF2, BAZ1A, BBS2, BBS7, BCKDK, BCL11B, BCL2A1, BCL2L13, BCL3, BICD1, BIK, BIN2, BLVRA, BMAL2, BMS1, BNIP5, BORCS5,
BST2, BTG3, BTN2A1, BTN2A2, BTN2A3P, C1QA, C1QB, C1QC, C2, CA4, CACNA1A, CACNB4, CADM1, CALCOCO1, CALCOCO2, CALHM6, CAMK1G, CAMK2G, CAPG, CASP1, CASP2, CASP4, CASP5, CASP7, CBLB,
CBX7, CBX8, CCDC125, CCL18, CCL19, CCL20, CCL3, CCL3L1, CCL3L3, CCR4, CCR5, CCRL2, CD274, CD276, CD28, CD300C, CD300E, CD300LF, CD38, CD40, CD59, CD63, CD74, CD80, CD83,
CD86, CD96, CDC14A, CDC42EP2, CDCP1, CDK18, CDKN1A, CDKN1B, CDKN2A, CDKN2B, CEACAM1, CEACAM5, CEACAM6, CEACAM7, CEBPB, CEMIP2, CENPV, CEP120, CERK, CFAP126, CFLAR, CGAS, CHMP5, CHST2, CIAO1,
CIPC, CISH, CLEC4D, CLEC4E, CLEC6A, CLIC4, CLIP4, CMKLR1, CMPK2, CMTM1, CMTM2, CMTR1, CNDP2, CNGB1, CNKSR1, CNNM3, CNR2, CNTLN, COL19A1, COQ8A, COX5B, CPM, CPNE8, CRBN, CREG1,
CSF2RB, CSNK1E, CSRNP1, CSRP1, CST3, CSTA, CTDSP2, CTNNA1, CTNND1, CTSA, CTSF, CTSH, CTSS, CTSZ, CTTNBP2NL, CUL1, CXCL10, CXCL11, CXCR2, CYB5A, CYBC1, CYC1, CYFIP1, CYP4F3, DAGLA,
DAPK1, DAPK2, DAPP1, DCAF4, DCAF4L1, DCAF4L2, DCAF5, DCUN1D2, DDX42, DEFB1, DEGS1, DENND1A, DENND5A, DESI1, DGKG, DHRS4, DHRS4L1, DHRS4L2, DHX58, DIS3L, DKK3, DNAJA1, DNAJB5, DNASE2, DPEP2,
DPP3, DPY19L3, DPYSL2, DRAM1, DRC8, DSC2, DSTYK, DTX2, DTX3L, DUSP1, DUSP16, DUSP28, DUSP3, DUSP5, DYNC1LI1, DYNLL1, DYNLT1, DYRK2, ECM1, EDAR, EEF1AKMT3, EEIG1, EGR1, EHD4, EID2B,
EIF4B, EIF5A, EIF5AL1, ELAPOR1, ELOVL1, EMC2, EML5, EMP1, ENC1, ENTHD1, EPAS1, EPB41, EPG5, EPHA4, EPHB4, EPN2, EPOP, EPS15L1, EPSTI1, ERI2, ERICH1, ERLIN1, ERP44, ETS1, ETV6,
EXOC3L1, EZH1, F2R, FABP4, FAHD1, FAM168B, FAM177A1, FAM217B, FAM241A, FAN1, FANCA, FAS, FBXO3, FBXO32, FBXO33, FBXO6, FCER2, FCGR1A, FCGR1BP, FCGR3A, FCGR3B, FDX1, FFAR2, FGD2, FGL2,
FHIP1A, FHOD3, FILIP1L, FKBP1A, FKBP1C, FLI1, FLVCR2, FMNL2, FN1, FOXO1, FRMD3, FRMD6, FSTL3, FUCA2, FUT4, FUT8, FYN, FZD1, FZD2, G0S2, GADD45B, GADD45G, GALNT12, GAN, GAS2L1,
GATAD2B, GBGT1, GBP1, GBP2, GBP3, GBP5, GCH1, GCLC, GCNT1, GFOD1, GGA2, GGH, GGT5, GLB1, GLCCI1, GLI1, GLIPR2, GMCL1, GMCL2, GNB4, GNG10, GNG2, GNG5, GNG5B, GNS,
GOLPH3L, GPANK1, GPBAR1, GPC5, GPD1L, GPD2, GPR137B, GPR15, GPR157, GPR19, GPR35, GPR55, GPR84, GPR88, GPX1, GPX4, GRAMD1C, GRIN3A, GRINA, GRK3, GRK5, GRK6, GRSF1, GSDMD, GSN,
GSTO1, GTF2E2, GUCY1B1, H1-0, H2BC13, HCAR2, HCAR3, HEATR5B, HEBP1, HELZ2, HLA-DMA, HLA-DMB, HLA-DQA1, HLA-DQA2, HLA-DQB1, HLA-DQB2, HLA-DRB1, HLA-DRB3, HLA-DRB4, HLA-DRB5, HLX, HM13, HMGCR, HNMT, HSD17B14,
HSD3B7, HSPB1, ICAM1, IDH1, IDO1, IER2, IFI27, IFI27L1, IFI27L2, IFI35, IFIH1, IFIT1, IFIT1B, IFIT2, IFIT3, IFITM1, IFITM2, IFITM3, IFNAR2, IFT122, IFT54, IGF2BP3, IGSF6, IKZF1, IL10RB,
IL15, IL15RA, IL16, IL18, IL18BP, IL1A, IL1B, IL1RN, IL27, IL4I1, ING5, INHBA, INKA2, INPP5D, INTS2, IRF1, IRF2, IRF5, IRF7, IRF8, ISG15, ISG20, ISLR, ITGA4, ITGA6,
ITK, ITPKB, ITPRIPL2, JADE1, JARID2, JUNB, KARS1, KCNJ10, KCNJ15, KCNJ2, KCNMA1, KCNMB1, KCNN1, KCNN4, KDM1B, KIAA0040, KIF3A, KIF3C, KIR2DL1, KIR2DL2, KIR2DL3, KIR2DL4, KIR2DL5A, KIR2DL5B, KIR2DP1,
KIR2DS1, KIR2DS2, KIR2DS3, KIR2DS4, KIR2DS5, KIR3DL1, KIR3DL2, KIR3DL3, KIR3DP1, KIR3DS1, KIT, KLF4, KLF5, KLHDC2, KLHL36, KMO, KMT5B, KPTN, LACTB, LAMP5, LAP3, LAX1, LBH, LCP2, LGALS1,
LGALS9, LGALS9B, LGALS9C, LHFPL2, LIMK2, LINGO3, LIPM, LMNA, LONRF1, LPCAT2, LRIG1, LRRC23, LRRC37A, LRRC37A2, LRRC37A3, LRRC37B, LRRC75A, LRRFIP2, LTB4R, LTB4R2, LTBR, LY9, MACROH2A1, MAF, MAFF,
MANBAL, MANSC1, MAP2K5, MAP3K3, MAPK8IP2, MAPK9, MARCKS, MARCKSL1, MAST3, MAST4, MB21D2, MBD2, MBP, MBTPS1, MCL1, MCOLN2, MCTP1, MDK, MED12L, MED8, MEF2D, MEFV, MFNG, MGAM, MGAT4A,
MGST1, MICALL1, MICU1, MITF, MME, MMP19, MMP7, MN1, MNDA, MOAP1, MOB3C, MPDU1, MPP7, MPZL3, MRAS, MRFAP1, MRFAP1L1, MRPL27, MS4A14, MS4A4A, MS4A4E, MS4A7, MSC, MSH3, MSL2,
MT1X, MT2A, MTMR12, MTURN, MVP, MX1, MX2, MYCL, MYCLP1, MYD88, MYH11, MYO1C, MYO1E, MYO6, MYOF, N4BP2L1, NACAD, NAGA, NAGLU, NAP1L4, NAPA, NATD1, NBN, NCAPD3, NCOA7,
NDRG3, NECAP2, NECTIN2, NEK9, NELL2, NEO1, NES, NETO2, NFATC3, NFE2L3, NFKBIE, NFX1, NFYB, NID1, NLRP6, NMI, NMT2, NOD2, NPC2, NR1H3, NRIP3, NRN1, NRP2, NT5C3B, NUB1,
NUCB1, NUGGC, NUP62, OAF, OAS1, OASL, OLFM1, OLIG2, ORMDL2, OSBPL1A, OSBPL8, OSM, OTUD3, P2RY14, PABPC1, PABPC3, PABPC4, PACC1, PADI4, PAFAH2, PAIP2B, PARD3B, PARP12, PARP14, PARP9,
PBXIP1, PCGF5, PCMTD2, PCYOX1, PDCD1LG2, PDCD5, PDE3B, PDIA3, PDK4, PDLIM5, PDP2, PDSS1, PDZD8, PEA15, PECR, PEDS1, PEDS1-UBE2V1, PEX5, PGPEP1, PHF10, PHF12, PI4K2B, PIK3CG, PIK3IP1, PIK3R1,
PIM1, PIM3, PIP4K2B, PITPNA, PITPNC1, PKM, PLA2G4A, PLA2G7, PLAUR, PLCB4, PLCD3, PLSCR1, PLXDC1, PLXNB2, PML, POC1A, POM121, POM121B, POM121C, PPA1, PPARG, PPIF, PPP1R15A, PPP2R5A, PRDX1,
PRELID1, PRG4, PRKAR2B, PRKCQ, PRKCZ, PRKG2, PRKN, PRLR, PRR16, PRRG4, PRSS33, PSG1, PSG3, PSG4, PSG6, PSG7, PSG8, PSG9, PSIP1, PSMA4, PSMA5, PSMB10, PSMB2, PSMB3, PSMB5,
PSMB6, PSMB8, PSMB9, PSMC2, PSMD3, PSME1, PSME2, PSTPIP2, PTAFR, PTGER4, PTGES, PTGS2, PTPN1, PTPN22, PTPN7, PTPRA, PTPRM, PTTG1IP, PWWP2A, PXN, PYHIN1, RAB20, RAC1, RAD51B, RANBP6,
RASA3, RASSF2, RBCK1, RBL2, RCE1, RCN1, RDH10, RDH16, RDX, RELA, RELB, RELL1, RFX5, RFX7, RGL1, RGS12, RGS14, RGS18, RGS2, RHBDF2, RHEBL1, RIGI, RILP, RILPL2, RIPK2,
RMC1, RMI2, RNF114, RNF125, RNF181, RNF19B, RNF44, RNH1, RPGRIP1L, RPRD2, RPS27L, RRAS, RSAD2, RTN1, RTP4, S100A10, SACM1L, SAMD9L, SAXO6, SBNO2, SCARB2, SCARF1, SCCPDH, SCIMP, SCO1,
SCO2, SDC3, SDC4, SDSL, SECTM1, SEL1L3, SELENOK, SERPING1, SETD1B, SH2B2, SH3BP5, SHISA5, SHTN1, SIAH2, SIAH3, SIGLEC1, SIGLEC14, SIGLEC24P, SIGLEC5, SIGLECL1, SIL1, SIPA1L1, SKI, SLA, SLA2,
SLAMF8, SLC15A3, SLC1A3, SLC25A11, SLC25A28, SLC25A51, SLC25A52, SLC27A3, SLC31A1, SLC35B1, SLC35E4, SLC37A1, SLC38A7, SLC39A1, SLC40A1, SLC43A1, SLC49A3, SLC68A1, SLC6A12, SLC6A16, SLC8A1, SLCO4C1, SMAD6, SMARCA2, SMCO4,
SMIM30, SNAI3, SNRK, SNX10, SNX11, SNX20, SNX8, SOCS1, SOCS3, SOD2, SORT1, SOX30, SP110, SP140, SP140L, SPHK1, SPICE1, SPIRE2, SPPL2A, SPR, SPRED1, SQOR, SRBD1, SRF, SRI,
SRPK2, SSTR2, ST3GAL5, STAM, STAT1, STAT2, STAT3, STEAP4, STK3, STK38, STOM, STOML1, STX11, STX12, STXBP5, SVIL, SYT17, SZRD1, TACC3, TADA2B, TAGAP, TANK, TAP1, TBC1D22A, TBC1D30,
TBC1D8, TBC1D9, TC2N, TCFL5, TCP11L2, TCTN2, TDRD7, TFEC, TFG, TGIF2, THBS4, THEM4, THRA, TIAM2, TICRR, TIFA, TIFAB, TIRAP, TJP2, TLK1, TLN2, TLR1, TM2D1, TMCC3, TMEM117,
TMEM140, TMEM144, TMEM150B, TMEM165, TMEM179B, TMEM205, TMEM208, TMEM268, TMEM38B, TMEM45B, TMEM51, TMEM53, TMEM63B, TMOD2, TMSB10, TMX4, TNFAIP2, TNFAIP6, TNFRSF10A, TNFRSF10B, TNFRSF10C, TNFRSF10D, TNFSF10, TNFSF13B, TNFSF8,
TNIP2, TNS3, TOB1, TOM1, TOM1L2, TPI1, TPM4, TPTEP2-CSNK1E, TRAF2, TRAF3IP2, TRAFD1, TRAM2, TRANK1, TRERF1, TREX1, TRIM21, TRIM25, TRIM38, TRIM52, TRIM69, TRIP6, TRPV2, TSPAN13, TSPAN33, TSPAN4,
TSPYL4, TTYH3, TUBA1A, TUBA1B, TUBA1C, TUBB6, TUBE1, TUBG1, TUT4, TXN, TXNRD1, TYMP, TYW2, UBE2D1, UBE2E2, UBE2L6, UBE2S, UBE2Z, UCP2, UNC119B, UNC93B1, USP36, USP42, USP54, VAC14,
VAMP5, VEGFC, VIM, VPS26B, VPS37C, VPS9D1, WARS1, WDFY1, WRN, WSB2, XCR1, XPNPEP1, XYLT1, YPEL1, YPEL2, YRDC, ZBED4, ZBTB14, ZBTB18, ZBTB35, ZBTB4, ZC3H14, ZDBF2, ZFP14, ZFP36,
ZFP36L2, ZFP90, ZG16B, ZMYND11, ZMYND8, ZNF398, ZNF507, ZNF740, ZNF831, ZNFX1, ZNG1A, ZNG1B, ZNG1C, ZNG1E, ZNG1F, ZSCAN2, ZSCAN29, ZSWIM3
